Disease: short-rib thoracic dysplasia 9 with or without polydactyly
Species: Danio rerio
Database: Alliance of Genome Resources disease annotations
Description: An asphyxiating thoracic dystrophy that has material basis in homozygous or compound heterozygous mutation in the IFT140 gene on chromosome 16p13.
Identifier: DOID:0110097
Synonyms: conorenal dysplasia; conorenal syndrome; Mainzer-Saldino chondrodysplasia; Mainzer-Saldino disease; Mainzer-Saldino syndrome; MZSDS
Parent terms: is a asphyxiating thoracic dystrophy; is a autosomal recessive disease; is a cerebellar ataxia; is a retinitis pigmentosa
Evidence codes: IEA electronic annotation

Associated genes (1):
- ift140 (intraflagellar transport 140 homolog (Chlamydomonas)): implicated via orthology, IEA based on IFT140 (Hsa); IEA based on Ift140 (Mmu)
